Organism: Homo sapiens
Source: miEAA, miRTarBase mature

microRNAs (3):
hsa-miR-26b-5p, hsa-miR-320a-3p, hsa-miR-34a-5p

microRNA set: FH
